Organism: Homo sapiens
Source: Harmonizome dataset DisGeNET Gene-Disease Associations
Set type: disease
Association: gene-disease associations curated from genetic association studies
Measurement: genetic association by data aggregation from genome-wide association and other genetic association studies

Genes (83):
AATF ACE2 AGT AIRE AKR1B1 ALDH3A2 ANGPT1 ANXA1 AOC3 ATP6AP2 BAP1 CD274 CFH CTLA4 CYBA CYBB CYBC1 CYSLTR2 ERVW-1 F2R F2RL1 FGFR3 GHRHR GNA11 GNAQ
GORASP1 HLA-A HLA-B HLA-DPA1 HLA-DPB1 HMGB1 IL10 IL12B IL17A IL17D IL1A IL1B IL27 IL6 IL9 IRAK1 IRAK4 IRF1 IRF8 LCN2 LGALS1 LIMK1 LOX MC1R MDM2
MLX MMP9 MYDGF NCF1 NCF2 NCF4 NFKB1 NR1I2 NR3C1 NR3C2 PCLAF PDCD1LG2 PDLIM5 PLA2G15 POMC PPARA PRTN3 PTPN22 PTPRC RELA REN SF3B1 SLC52A1 SLC52A2 SOCS1
SYT1 TLR2 TLR4 TM7SF2 TNF TSC22D3 VEGFA WNK1

Gene set: Inflammatory Abnormality Of The Eye
Inflammation of the eye, parts of the eye or the periorbital region. (Human Phenotype Ontology, HP_0100533)
Link: https://www.disgenet.org/browser/0/1/0/C4020969
